keratin filament
Homo sapiens, Harmonizome dataset GO Cellular Component Annotations 2015

A filament composed of acidic and basic keratins (types I and II), typically expressed in epithelial cells. The keratins are the most diverse classes of IF proteins, with a large number of keratin isoforms being expressed. Each type of epithelium always expresses a characteristic combination of type I and type II keratins. (Gene Ontology, GO_0045095)

Link: http://amigo.geneontology.org/amigo/term/GO:0045095
Set type: cellular component

Genes (89):
- KRTAP9-8 (keratin associated protein 9-8)
- KRTAP5-7 (keratin associated protein 5-7)
- KRT8 (keratin 8)
- KRTAP9-6 (keratin associated protein 9-6)
- KRTAP1-3 (keratin associated protein 1-3)
- KRT80 (keratin 80)
- KRTAP2-2 (keratin associated protein 2-2)
- KRT3 (keratin 3)
- KRT6C (keratin 6C)
- KRTAP10-2 (keratin associated protein 10-2)
- KRTAP5-9 (keratin associated protein 5-9)
- CASP14 (caspase 14)
- KRTAP9-9 (keratin associated protein 9-9)
- KRT76 (keratin 76)
- KRTAP12-4 (keratin associated protein 12-4)
- KRT1 (keratin 1)
- KRTAP24-1 (keratin associated protein 24-1)
- KRTAP5-11 (keratin associated protein 5-11)
- KRTAP10-7 (keratin associated protein 10-7)
- KRTAP10-10 (keratin associated protein 10-10)
- KRT71 (keratin 71)
- KRTAP1-4 (keratin associated protein 1-4)
- KRTAP9-1 (keratin associated protein 9-1)
- KRTAP16-1 (keratin associated protein 16-1)
- KRTAP3-3 (keratin associated protein 3-3)
- TCHP (trichoplein keratin filament binding)
- KRTAP3-2 (keratin associated protein 3-2)
- KRTAP10-11 (keratin associated protein 10-11)
- KRTAP12-1 (keratin associated protein 12-1)
- KRTAP5-6 (keratin associated protein 5-6)
- KRT7 (keratin 7)
- KRT72 (keratin 72)
- KRTAP5-10 (keratin associated protein 5-10)
- KRTAP4-11 (keratin associated protein 4-11)
- KRT82 (keratin 82)
- KRTAP9-4 (keratin associated protein 9-4)
- KRT75 (keratin 75)
- KRT73 (keratin 73)
- KRT5 (keratin 5)
- KRTAP5-5 (keratin associated protein 5-5)
- KRT6B (keratin 6B)
- KRTAP5-2 (keratin associated protein 5-2)
- KRT79 (keratin 79)
- KRTAP4-8 (keratin associated protein 4-8)
- KRTAP10-3 (keratin associated protein 10-3)
- KRTAP12-3 (keratin associated protein 12-3)
- KRTAP10-8 (keratin associated protein 10-8)
- KRT84 (keratin 84)
- KRTAP5-1 (keratin associated protein 5-1)
- KRTAP29-1 (keratin associated like protein 29-1)
- KRTAP4-12 (keratin associated protein 4-12)
- KRTAP9-2 (keratin associated protein 9-2)
- KRTAP4-1 (keratin associated protein 4-1)
- KRTAP4-6 (keratin associated protein 4-6)
- KRTAP5-4 (keratin associated protein 5-4)
- KRT74 (keratin 74)
- KRTAP4-3 (keratin associated protein 4-3)
- KRTAP4-4 (keratin associated protein 4-4)
- KRT85 (keratin 85)
- KRTAP2-1 (keratin associated protein 2-1)
- FBF1 (Fas binding factor 1)
- KRTAP3-1 (keratin associated protein 3-1)
- KRTAP12-2 (keratin associated protein 12-2)
- KRTAP4-9 (keratin associated protein 4-9)
- KRT13 (keratin 13)
- KRTAP5-3 (keratin associated protein 5-3)
- KRT18 (keratin 18)
- KRT2 (keratin 2)
- KRT81 (keratin 81)
- KRTAP9-3 (keratin associated protein 9-3)
- KRTAP5-8 (keratin associated protein 5-8)
- KRT86 (keratin 86)
- KRT83 (keratin 83)
- KRTAP4-2 (keratin associated protein 4-2)
- KRT6A (keratin 6A)
- KRTAP9-7 (keratin associated protein 9-7)
- KRT78 (keratin 78)
- GPER1 (G protein-coupled estrogen receptor 1)
- KRT14 (keratin 14)
- KRTAP11-1 (keratin associated protein 11-1)
- LOC100996750 (keratin-associated protein 4-7)
- KRTAP10-12 (keratin associated protein 10-12)
- KRTAP10-6 (keratin associated protein 10-6)
- KRTAP10-1 (keratin associated protein 10-1)
- KRTAP4-5 (keratin associated protein 4-5)
- KRTAP1-1 (keratin associated protein 1-1)
- KRT10 (keratin 10)
- KRTAP1-5 (keratin associated protein 1-5)
- KRT77 (keratin 77)
